GO term: pentosyltransferase activity
Species: Drosophila melanogaster
Database: Gene Ontology annotations
Description: Catalysis of the transfer of a pentosyl group from one compound (donor) to another (acceptor).
Identifier: GO:0016763
Synonyms: transferase activity, transferring pentosyl groups
Parent terms: is a glycosyltransferase activity
Child terms with annotated genes: NAD+ poly-ADP-ribosyltransferase activity (4); amidophosphoribosyltransferase activity (2); orotate phosphoribosyltransferase activity (1); purine-nucleoside phosphorylase activity (4); uracil phosphoribosyltransferase activity (1); tRNA-guanosine(34) queuine transglycosylase activity (3); pyrimidine-nucleoside phosphorylase activity (3); xylosyltransferase activity (5); purine phosphoribosyltransferase activity (1); NAD+-protein mono-ADP-ribosyltransferase activity (3)
Aspect: molecular function
Evidence codes: IEA electronic annotation

Genes annotated directly (3):
- CG3788 (uncharacterized protein): enables, IEA
- Mtap (Methylthioadenosine phosphorylase): enables, IEA
- CG31115 (uncharacterized protein): enables, IEA

Further genes annotated to more specific terms (21):
- Tgt (tRNA-guanine transglycosylase)
- Prat2 (Phosphoribosylamidotransferase 2)
- CG16758 (uncharacterized protein)
- Parp16 (Poly(ADP-ribose) polymerase 16)
- rumi (rumi)
- CG3434 (uncharacterized protein)
- Tnks (tankyrase)
- Xxylt (Xyloside xylosyltransferase)
- Prat (Phosphoribosylamidotransferase)
- CG17224 (uncharacterized protein)
- CG31139 (uncharacterized protein)
- CG18128 (uncharacterized protein)
- r-l (rudimentary-like)
- CG9752 (uncharacterized protein)
- Aprt (Adenine phosphoribosyltransferase)
- shams (shams)
- CG6330 (uncharacterized protein)
- Sirt4 (Sirtuin 4)
- Parp1 (Poly-(ADP-ribose) polymerase 1)
- oxt (peptide O-xylosyltransferase)
- kri (krishah)
